# IREB2

Organism: Homo sapiens
Source: Harmonizome dataset Pathway Commons Protein-Protein Interactions
Set type: interacting protein
Association: protein-protein associations from low-throughput or high-throughput protein-protein interaction data
Measurement: association by data aggregation

iron-responsive element binding protein 2.  (NCBI Entrez Gene Database, 3658)

Genes (17):
CIAO2A, YBX1, PSMA3, TERT, CIAO1, CDK2, UBC, FBXL5, CIAO2B, CDK1, VHL, TNPO1, CBS, RBCK1, USP53, UBA2, APP

Link: http://www.ncbi.nlm.nih.gov/gene/3658
